crossover junction DNA endonuclease activity
Drosophila melanogaster, Gene Ontology annotations

Catalysis of the endonucleolytic cleavage at a junction such as a reciprocal single-stranded crossover between two homologous DNA duplexes (Holliday junction).

Identifier: GO:0008821
Synonyms: crossover junction endodeoxyribonuclease activity; crossover junction endoribonuclease activity; endodeoxyribonuclease RUS activity
Parent terms: is a DNA endonuclease activity, producing 3'-phosphomonoesters
Aspect: molecular function
Evidence codes: IBA biological aspect of ancestor; IDA direct assay; IEA electronic annotation

Genes annotated directly (4):
- mus81 (mus81): enables, IEA; IBA
- Gen (XPG-like endonuclease): enables, IDA PMID:28369583; IEA
- slx1 (nuclease slx1): enables, IBA
- mus201 (mutagen-sensitive 201): enables, IEA
